GPR19 IDG GPCR ARCHS4 coexpression
Homo sapiens, Enrichr library ARCHS4 IDG Coexp

Set type: genes whose expression correlates most with the named gene across public RNA-seq samples
Resource: http://amp.pharm.mssm.edu/archs4

Genes (299):
AASDHPPT, ABI2, ACAT2, ACP1, ADH5, ALG8, ANAPC13, ANKRD46, ARL3, ATAT1, ATL1, ATP5PO, ATP6V1G1, ATP6V1H, BEX1, BEX3, BEX4, BICD1, BRD3, BTBD10, BTF3L4, C18orf32, CA14, CALM2, CBX5,
CCDC160, CCDC90B, CCNJ, CCT2, CD200, CD24, CEP57, CFAP20, CH17-296N19.1, CHCHD6, CHD7, CIAPIN1, CNIH4, CNN3, COA1, COPS8, COX7A2, COX7C, COXFA4, CRB1, CRMP1, CSRNP3, CTC-507E2.2, CTD-2012J19.2, CTD-3006G17.2,
CXADR, CXXC4, DCTN2, DCTN6, DLX2, DNAAF2, DNAJA1, DPY30, DPYSL2, DPYSL4, DPYSL5, DTD1, DYNC1LI1, DYNLT1, DYNLT2B, EEF1E1, EIF1B, EIF4E, ELAVL2, ELAVL4, EXOSC8, FAM241B, FEZ1, FKBP3, FNBP1L,
FXYD6, FZD3, GABARAPL2, GABRB3, GAP43, GCSH, GDAP1, GDAP1L1, GEMIN2, GET1, GMNN, GNG2, GNG4, GNRH1, GSPT2, GSTA4, GTF2A2, H2AZ1, H3-3A, HACD3, HAUS1, HDAC2, HELLS, HIKESHI, HILPDA,
HMGN3, HNRNPA3P12, HNRNPDL, HNRNPLL, HSD11B1L, HSDL1, HSF2, HSPE1, INA, ISCA2, JAKMIP2, JPT1, KBTBD6, KLHL13, KLHL23, KLHL7, LASP1NB, LDHB, LHX8, LLNLF-187D8.1, LRRC49, LSM3, LSM5, MACROH2A2, MAGED4B,
MAGEH1, MAP2, MATCAP1, MOB4, MORF4L1, MORN2, MRPL32, MSANTD3-TMEFF1, MSMO1, MTX2, MYEF2, MYO5BP2, NAE1, NAP1L1P2, NAP1L3, NARS2, NCBP2, NDUFA5, NDUFA6, NDUFB4, NDUFB6, NDUFC2, NELL2, NEXMIF, NLGN4X,
NOVA1, NREP, NUDT11, OAZ2, OBI1, PAFAH1B3, PAIP2, PAK1IP1, PAK5, PCDHA12, PCDHB2, PCMT1, PFDN4, PFN2, PHIP, PIMREG, PJA1, PKIA, PNMA1, PNMA8A, POLR2G, PPIL1, PPP2R2B, PRDX2, PSAT1,
PSMB5, PSMB6, PSMD10, PSMD14, PSPHP1, RAB1A, RAB2A, RAN, RCN2, REEP1, RFX3, RGPD1, RHNO1, RND2, RND3, RO60, RP11-157D18.2, RP11-17M15.2, RP11-208G20.2, RP11-240B13.2, RP11-350D17.3, RP11-492I2.1, RP4-633I8.3, RPL39L, RPP30,
SALL4, SCHIP1, SCN3A, SCOC, SELENOK, SEMA6A, SERF1A, SERF1B, SGCE, SINHCAF, SIRAL1, SKA2, SKP1, SLC17A6, SMARCE1, SMN2, SNRPB2, SNRPC, SNRPE, SNRPF, SNRPG, SNRPN, SNU13, SOX11, SPATA33,
SPCS2, SRP14, SRP9, SSBP1, ST8SIA2, STMN1, STMN4, SUMO1, SUMO2, SUV39H2, SVBP, SVOP, TAGLN3, TCEAL7, TCEAL8, TERF1, TERF2IP, TET1, THYN1, TIA1, TIGAR, TMEM169, TMEM35A, TMEM97, TMSB15A,
TMSB15B, TOMM5, TPGS2, TRAPPC4, TRIM36, TSG101, TSPAN6, TTC3, TUBA1A, TUBB, TUBB2A, TUBB2B, TUBB2BP1, TUBB3, TXNDC16, UBE2E3, UBE2N, UBE2T, UBE2V2, UCHL1, UPF3B, UQCC6, USP11, USP44, VASH2,
VBP1, VN1R108P, WSB1, YAE1, YWHAQ, ZC2HC1A, ZDHHC17, ZFP42, ZFP82, ZNF112, ZNF195, ZNF260, ZNF33BP1, ZNF644, ZNF649, ZNF708, ZNF714, ZNF730, ZNF738, ZNF770, ZNF84, ZNF880, ZNF883, ZUP1
